Relations of Homo sapiens MYPN in curated interaction databases, through Pathway Commons

MYPN interacts with ACTN2 (BioGRID) [PMID 11309420]; ACTN3 (BioGRID) [PMID 11309420]; ANKRD1 (BioGRID) [PMID 11309420, 14583192]; ANKRD23 (BioGRID) [PMID 14583192]; BAG6 (IntAct/BioGRID) [PMID 26496610]; CAPZA2 (IntAct/BioGRID) [PMID 26496610]; DENND2D (BioGRID) [PMID 22939629]; DHX8 (BioGRID) [PMID 22939629]; GBF1 (BioGRID) [PMID 31519766]; GSK3A (BioGRID) [PMID 36779422]; GSK3B (BioGRID) [PMID 36779422]; GTSE1 (IntAct/BioGRID) [PMID 26496610]; HOMER1 (BioGRID) [PMID 33961781]; HOMER2 (BioGRID) [PMID 33961781]; HOMER3 (BioGRID) [PMID 33961781]; ITPRID2 (BioGRID) [PMID 33961781]; KIF14 (BioGRID) [PMID 31586073]; MCM2 (BioGRID) [PMID 25963833]; MTA2 (BioGRID) [PMID 26344197]; NEB (IntAct/BioGRID) [PMID 11309420, 12482578]; NEBL (BioGRID) [PMID 11309420]; PALLD (BioGRID) [PMID 33961781]; PDLIM3 (IntAct/BioGRID) [PMID 23414517]; PHLPP1 (BioGRID) [PMID 33397691]; PPP1CC (BioGRID) [PMID 30344098].
MYPN interacts with TRIM25 (BioGRID) [PMID 29117863]; TRIP6 (BioGRID) [PMID 33961781]; TTN (BioGRID) [PMID 14583192]; VIRMA (BioGRID) [PMID 29507755]; XPO1 (BioGRID) [PMID 26673895]; YES1 (IntAct) [PMID 35044719].